# autosomal recessive distal hereditary motor neuronopathy 8

Organism: Caenorhabditis elegans
Source: Alliance of Genome Resources disease annotations
Evidence codes: IEA electronic annotation

An autosomal recessive distal hereditary motor neuronopathy characterized by onset of distal muscle weakness mainly affecting the lower limbs and resulting in difficulty walking and that has material basis in homozygous or compound heterozygous mutation in the SORD gene on chromosome 15q21.

Associated genes (2):
- R04B5.6 (Sorbitol dehydrogenase): implicated via orthology, IEA based on SORD (Hsa), Sord1 (Dme), Sord2 (Dme)
- R04B5.5 (Sorbitol dehydrogenase): implicated via orthology, IEA based on SORD (Hsa), Sord1 (Dme), Sord2 (Dme)

Identifier: DOID:0081427
Synonyms: distal hereditary motor neuropathy, autosomal recessive 8; HMNR8; sorbitol dehydrogenase deficiency; sorbitol dehydrogenase deficiency with peripheral neuropathy; SORDD
Parent terms: is a autosomal recessive distal hereditary motor neuronopathy; is a Inherited Peripheral Neuropathy
